Laryngeal_cell_line
Homo sapiens, Enrichr library Jensen TISSUES

Set type: genes or proteins expressed in a tissue or cell type
Resource: http://tissues.jensenlab.org/

Genes (9):
- CD40LG (CD40 ligand)
- CD79A (CD79a molecule)
- CENPB (centromere protein B)
- PRTN3 (proteinase 3)
- RNF112 (ring finger protein 112)
- SERPIND1 (serpin family D member 1)
- TERT (telomerase reverse transcriptase)
- TP53 (tumor protein p53)
- TRIM21 (tripartite motif containing 21)
